Organism: Homo sapiens
Source: ChEA3 tissue library, retina
Content: genes co-expressed with the factor in samples of this tissue

Co-expressed genes (300):
C2CD5, KMT5B, SF3B1, CREBZF, EPC2, MAPK8, CXXC4, DMTF1, ZNF84, CREB1, TOP2B, MTERF2, SENP7, PURG, SORCS1, PNISR, TRIM24, RNF144A, NSD3, TTC14, NWD2, SOX2, CLK1, ZNF248, C2orf68,
ZNF662, CNTRL, MEIS1, NAA16, KIDINS220, MSL2, PAN3, PTPRO, SLC25A27, HECTD2, ZNF608, CCDC14, TIA1, OGA, MAGI1, WDR48, PPIEL, CCNT2, DPY19L2, EPM2AIP1, C9orf72, NKTR, BHLHE22, ARHGEF26, ZNF354C,
FUBP1, ZNF300, ADGRL2, MATR3, TTC21B, TNKS, GRIP1, NCAM1, MYB, PTPRD, TMTC2, STOX2, WDR19, HNRNPH1, BACH2, LSM11, LRRN3, PDE7A, SECISBP2, THSD7A, YTHDC1, MAB21L1, PLPPR1, GLCCI1, AIF1L,
MLLT10, NR2C2, SNAPC3, UBR5, CPSF6, RFX3, UHRF2, ZKSCAN7, ZNF704, VASH2, NRCAM, MAP3K7, U2SURP, KIAA0408, SMARCAD1, RP3-403A15.5, CSRNP3, ADGRB3, GTF2IRD2B, ZNF117, ZSCAN26, TRIM71, CRACD, RNPC3, PCGF3,
GPM6A, RBM5, TMTC4, FAM184A, RCOR3, ARHGAP21, TRMT13, SREK1, LGR4, ZDHHC17, ZSCAN9, MOB3B, PAX6, GTF2I, UBXN7, CASD1, ANKRD10, TRIM33, NR2E1, DENND11, HNRNPDL, FBXW7, ZBTB10, PLXNC1, PGAP1,
USP47, SRGAP3, ARGLU1, PHIP, ZNF22, ASCL1, NEUROG2, CUX2, TRIM52, ZNF3, ANAPC4, RSRC2, PRP4K, RBM12B, ZSWIM5, PTPRZ1, AGO4, TSTD2, MTERF4, NSUN6, JAKMIP2, CCDC88A, POU3F2, SLC4A8, PDIK1L,
REV1, NBPF12, ZNF454, PPWD1, MTF2, GRIA2, SFPQ, DCAF16, ZBED5, TRDMT1, EMSY, PTMA, SOX4, DHX9, TMEM218, USPL1, SUPT7L, TFDP2, LRRTM2, AGAP4, CHD7, CNOT6, NR2C1, MED13L, RP4-635E18.9,
SSBP2, HEYL, HNRNPU, ZNF197, PBRM1, SNRPGP10, PCDHB15, SESTD1, KLF12, FUT9, CDH12P2, DACH1, NHLRC3, CLK4, KCNMB4, KLHL23, BTAF1, GTF2IP1, SPAST, FAM184B, CCDC39, STON1, IQCB1, EFCAB7, CELF2,
ERV3-1, MARCKS, ZSCAN23, STAG1, ZNF512, SCN3A, DCLK2, RBBP4, AKT3, DTX4, ILDR2, SEMA6A, P2RY1, CEP290, MACROH2A1, FAM117B, NSD1, CGGBP1, CCT6A3P, PRDM13, ZNF33B, POGZ, STAG3, OSGEPL1, RBM4B,
PTBP2, FAM76B, RNF38, C14orf39, SLCO5A1, PHF20L1, CLASP2, INTS8, RIMS3, BCLAF1, LZTFL1, ZNF596, UBN2, MEX3A, RP4-777O23.3, NES, PCF11, PLEKHA8, ZKSCAN1, MED23, RBM8A, KALRN, PUM2, CNOT2, N4BP2,
SUPT20H, ZNF502, LHX9, CRBN, ARMC8, ZBED8, RORB, DLL1, TOX, ZNF195, GLI3, ZBTB26, SAMTOR, ATF7IP, TRIM13, KAT6B, NFYB, RP11-213G2.5, VPS45, WDR27, PCM1, P2RY12, NRARP, FNBP1L, C8orf44,
RIMKLB, PHF10, CASTOR3P, PTF1A, CNR1, ZFP37, DHX36, CCDC34, KLHL7, MARCHF6, ZMYM2, MED28, ZNF638, LRP6, CYP2C8, PMS1, ACVR2B, ZNF140, NSG2, EPC1, ANKRD20A2P, ARID4B, RIMBP2, EIF4A2, SLC25A36

Transcription factor: ZFP62 (ZFP62 zinc finger protein)
